# GM2 gangliosidosis, AB variant

Organism: Mus musculus
Source: Rat Genome Database disease ontology annotations
Evidence codes: IAGP association of genotype and phenotype; ISO sequence orthology

A GM2 gangliosidosis that is characterized by normal hexosaminidase A (HEXA) and hexosaminidase B (HEXB) but the inability to form a functional GM2 activator complex.

Genes annotated directly (1):
- Gm2a (GM2 ganglioside activator protein): IAGP from MouseDO; ISO from CTD; ISO from OMIM; 1 more

Identifier: DOID:4795
Synonyms: Activator Deficiency GM2 Gangliosidosis; Activator Deficient Tay Sachs Disease; Activator-Deficient Tay-Sachs Diseases; Gangliosidosis GM2, Type AB; GM2 Activator Deficiencies; GM2 activator deficiency
Parent terms: is a Tay-Sachs disease
